Organism: Mus musculus
Source: miEAA, GO Annotations indirect mature

microRNAs (42):
mmu-let-7b-5p, mmu-miR-124-3p, mmu-miR-136-5p, mmu-miR-149-5p, mmu-miR-15a-5p, mmu-miR-17-5p, mmu-miR-181a-5p, mmu-miR-181b-5p, mmu-miR-185-5p, mmu-miR-1943-5p, mmu-miR-1954, mmu-miR-200b-3p, mmu-miR-200c-3p, mmu-miR-223-3p, mmu-miR-24-3p, mmu-miR-26a-5p, mmu-miR-30e-5p, mmu-miR-323-3p, mmu-miR-324-3p, mmu-miR-33-5p, mmu-miR-340-5p, mmu-miR-343, mmu-miR-344d-3p, mmu-miR-344e-3p, mmu-miR-3473a,
mmu-miR-3473c, mmu-miR-362-5p, mmu-miR-369-3p, mmu-miR-374b-5p, mmu-miR-410-3p, mmu-miR-425-5p, mmu-miR-429-3p, mmu-miR-455-5p, mmu-miR-488-3p, mmu-miR-539-5p, mmu-miR-669b-5p, mmu-miR-669g, mmu-miR-741-3p, mmu-miR-758-3p, mmu-miR-882, mmu-miR-883b-5p, mmu-miR-9-5p

microRNA set: smooth endoplasmic reticulum (GO:0005790)
